cation transport
Homo sapiens, miEAA, miRPathDB GO Biological process mature

microRNAs (8):
hsa-miR-126-3p, hsa-miR-133b, hsa-miR-196b-5p, hsa-miR-200c-3p, hsa-miR-205-5p, hsa-miR-206, hsa-miR-451a, hsa-miR-4670-5p
